Organism: Aspergillus nidulans FGSC A4
Source: Gene Ontology annotations
Aspect: biological process
Evidence codes: IBA biological aspect of ancestor

Genes annotated directly (1):
- ANIA_02141 (protein nimU): involved in, IBA

Further genes annotated to more specific terms (1):
ANIA_01906

GO term: telomere capping
A process in which telomeres are protected from degradation and fusion, thereby ensuring chromosome stability by protecting the ends from both degradation and from being recognized as damaged DNA. May be mediated by specific single- or double-stranded telomeric DNA binding proteins.
Identifier: GO:0016233
Synonyms: telomere end protection
Parent terms: is a telomere maintenance
Child terms with annotated genes: protection from non-homologous end joining at telomere (1)
